# Charcot-Marie-Tooth disease axonal type 2F

Organism: Danio rerio
Source: Alliance of Genome Resources disease annotations
Evidence codes: IEA electronic annotation

A Charcot-Marie-Tooth disease type 2 that has material basis in mutation in the gene encoding heat-shock 27-kD protein-1 (HSPB1).

Associated genes (1):
- hspb1 (heat shock protein family B (small) member 1): implicated via orthology, IEA based on HSPB1 (Hsa)

Identifier: DOID:0110163
Synonyms: autosomal dominant Charcot-Marie-Tooth disease type 2F; Charcot-Marie-Tooth disease, neuronal, type 2F; Charcot-Marie-Tooth disease type 2F; Charcot-Marie-Tooth neuronal type 2F; Charcot-Marie-Tooth neuropathy, type 2F; CMT 2F
Parent terms: is a Charcot-Marie-Tooth disease type 2; is a autosomal dominant disease
